Organism: Danio rerio
Source: Alliance of Genome Resources disease annotations
Evidence codes: IEA electronic annotation

Associated genes (171):
- ccnd2b: marker via orthology, IEA based on CCND2 (Hsa)
- usp18: marker via orthology, IEA based on USP18 (Hsa)
- ido1: marker via orthology, IEA based on IDO1 (Hsa)
- mhc1zea: implicated via orthology, IEA based on HLA-G (Hsa)
- dre-mir-21-2: marker via orthology, IEA based on MIR21 (Hsa)
- il10rb: implicated via orthology, IEA based on IFNAR1 (Hsa)
- tnfa: marker via orthology, IEA based on TNF (Hsa)
- irf5: marker via orthology, IEA based on IRF5 (Hsa)
- cxcl8a: marker via orthology, IEA based on CXCL8 (Hsa)
- lgals3a: marker via orthology, IEA based on LGALS3 (Hsa)
- mhc2dga (major histocompatibility complex class II DGA gene): implicated via orthology, IEA based on HLA-DQA1 (Hsa); IEA based on HLA-DPA1 (Hsa), HLA-DQA1 (Hsa) | marker via orthology, IEA based on HLA-DQA1 (Hsa)
- abca1a: implicated via orthology, IEA based on ABCA1 (Hsa)
- krt5 (keratin 5): marker via orthology, IEA based on KRT8 (Hsa)
- apoea (apolipoprotein Ea): implicated via orthology, IEA based on APOE (Hsa)
- ptx3a: marker via orthology, IEA based on PTX3 (Hsa)
- gpt: marker via orthology, IEA based on GPT (Hsa)
- ccl38.6 (chemokine (C-C motif) ligand 38, duplicate 6): marker via orthology, IEA based on CCL2 (Hsa)
- crp4 (C-reactive protein 4): implicated via orthology, IEA based on CRP (Hsa)
- itpa: implicated via orthology, IEA based on ITPA (Hsa)
- cldn1: implicated via orthology, IEA based on CLDN1 (Hsa) | marker via orthology, IEA based on CLDN1 (Hsa), Cldn1 (Rno)
- crp7: implicated via orthology, IEA based on CRP (Hsa)
- ifng1: marker via orthology, IEA based on IFNG (Hsa)
- nfkbiab: implicated via orthology, IEA based on NFKBIA (Hsa)
- lepa: marker via orthology, IEA based on LEP (Hsa), Lep (Rno)
- ifnphi3: marker via orthology, IEA based on IFNA2 (Hsa)
- stat1b (signal transducer and activator of transcription 1b): marker via orthology, IEA based on STAT1 (Hsa)
- cpt1ab: marker via orthology, IEA based on CPT1A (Hsa)
- plaua: implicated via orthology, IEA based on PLAU (Hsa)
- ccl35.1: implicated via orthology, IEA based on CCL5 (Hsa)
- hbl2: implicated via orthology, IEA based on MBL2 (Hsa)
- ccnd2a: marker via orthology, IEA based on CCND2 (Hsa)
- cpt1a2a: marker via orthology, IEA based on CPT1A (Hsa)
- stat3: marker via orthology, IEA based on STAT3 (Hsa)
- il12a (interleukin 12a): implicated via orthology, IEA based on IL12A (Hsa) | marker via orthology, IEA based on IL12A (Hsa)
- ccl38.1: marker via orthology, IEA based on CCL2 (Hsa)
- rnasel2: marker via orthology, IEA based on ANG (Hsa)
- si:dkey-222n6.2: marker via orthology, IEA based on KRT8 (Hsa)
- nfkb1: implicated via orthology, IEA based on NFKB1 (Hsa)
- il4: implicated via orthology, IEA based on IL4 (Hsa) | marker via orthology, IEA based on IL4 (Hsa)
- tlr9: implicated via orthology, IEA based on TLR9 (Hsa) | marker via orthology, IEA based on TLR9 (Hsa)
- mhc2dgb: implicated via orthology, IEA based on HLA-DQB1 (Hsa), HLA-DRB1 (Hsa); IEA based on HLA-DPB1 (Hsa) | marker via orthology, IEA based on HLA-DPB1 (Hsa)
- samhd1a: implicated via orthology, IEA based on SAMHD1 (Hsa)
- mhc1zfa: implicated via orthology, IEA based on HLA-G (Hsa)
- cpt1a2b: marker via orthology, IEA based on CPT1A (Hsa)
- foxp3a: marker via orthology, IEA based on FOXP3 (Hsa)
- spp1: implicated via orthology, IEA based on SPP1 (Hsa)
- aurka: marker via orthology, IEA based on AURKA (Hsa)
- crp3: implicated via orthology, IEA based on CRP (Hsa)
- ggt1b: marker via orthology, IEA based on GGT1 (Hsa)
- apoa1a: marker via orthology, IEA based on APOA1 (Hsa)
- mxe: marker via orthology, IEA based on Mx1 (Rno)
- abcb4: implicated via orthology, IEA based on ABCB1 (Hsa)
- hbl1: implicated via orthology, IEA based on MBL2 (Hsa)
- hbl4: implicated via orthology, IEA based on MBL2 (Hsa)
- isg15: marker via orthology, IEA based on ISG15 (Hsa)
- zgc:123107: implicated via orthology, IEA based on HLA-DQA1 (Hsa); IEA based on HLA-DPA1 (Hsa), HLA-DQA1 (Hsa) | marker via orthology, IEA based on HLA-DQA1 (Hsa)
- mir223: marker via orthology, IEA based on MIR223 (Hsa)
- myca: marker via orthology, IEA based on MYC (Hsa)
- cxcl8b.3: marker via orthology, IEA based on CXCL8 (Hsa)
- mhc1zca: implicated via orthology, IEA based on HLA-G (Hsa)
- mhc1zja: implicated via orthology, IEA based on HLA-G (Hsa)
- mhc1zba: implicated via orthology, IEA based on HLA-G (Hsa)
- gstt1a: implicated via orthology, IEA based on GSTT1 (Hsa)
- prf1.1: marker via orthology, IEA based on PRF1 (Hsa)
- irf9 (interferon regulatory factor 9): marker via orthology, IEA based on IRF9 (Hsa)
- adipoqa: marker via orthology, IEA based on ADIPOQ (Hsa)
- tnfrsf1a: marker via orthology, IEA based on TNFRSF1A (Hsa)
- mhc2dcb: implicated via orthology, IEA based on HLA-DQB1 (Hsa), HLA-DRB1 (Hsa); IEA based on HLA-DPB1 (Hsa) | marker via orthology, IEA based on HLA-DPB1 (Hsa)
- tlr3: marker via orthology, IEA based on TLR3 (Hsa) | implicated via orthology, IEA based on TLR3 (Hsa)
- ccr2: implicated via orthology, IEA based on CCR5 (Hsa)
- ptx3b: marker via orthology, IEA based on PTX3 (Hsa)
- ifnphi2: marker via orthology, IEA based on IFNA2 (Hsa)
- cpt1aa: marker via orthology, IEA based on CPT1A (Hsa)
- grap2a: implicated via orthology, IEA based on GRAP2 (Hsa)
- ccnd1: marker via orthology, IEA based on CCND1 (Hsa)
- si:ch211-241b2.5: marker via orthology, IEA based on CD274 (Hsa)
- prf1.3: marker via orthology, IEA based on PRF1 (Hsa)
- adar: implicated via orthology, IEA based on ADAR (Hsa)
- apoeb: implicated via orthology, IEA based on APOE (Hsa)
- prf1.5: marker via orthology, IEA based on PRF1 (Hsa)
- igf2a: implicated via orthology, IEA based on IGF2 (Hsa)
- ldlra: implicated via orthology, IEA based on LDLR (Hsa)
- si:ch73-236c18.3: marker via orthology, IEA based on GGT1 (Hsa)
- abcb11b: implicated via orthology, IEA based on ABCB11 (Hsa)
- mhc1uma: implicated via orthology, IEA based on HLA-G (Hsa)
- foxp3b: marker via orthology, IEA based on FOXP3 (Hsa)
- mxb: implicated via orthology, IEA based on MX1 (Hsa) | marker via orthology, IEA based on Mx1 (Rno)
- plaub (plasminogen activator, urokinase b): implicated via orthology, IEA based on PLAU (Hsa)
- krt8 (keratin 8): marker via orthology, IEA based on KRT8 (Hsa)
- krt18b: marker via orthology, IEA based on KRT18 (Hsa)
- si:busm1-194e12.8: implicated via orthology, IEA based on HLA-DQA1 (Hsa); IEA based on HLA-DPA1 (Hsa), HLA-DQA1 (Hsa) | marker via orthology, IEA based on HLA-DQA1 (Hsa)
- si:ch73-59p9.2: marker via orthology, IEA based on GGT1 (Hsa)
- prf1.6: marker via orthology, IEA based on PRF1 (Hsa)
- prf1.2 (perforin 1.2): marker via orthology, IEA based on PRF1 (Hsa)
- tert: marker via orthology, IEA based on TERT (Hsa)
- ccr11.1 (chemokine (C-C motif) receptor 11.1): implicated via orthology, IEA based on CCR5 (Hsa)
- il6: implicated via orthology, IEA based on IL6 (Hsa)
- tlr4ba: implicated via orthology, IEA based on TLR4 (Hsa) | marker via orthology, IEA based on TLR4 (Hsa)
- mxa: implicated via orthology, IEA based on MX1 (Hsa) | marker via orthology, IEA based on Mx1 (Rno)
- tnfb: marker via orthology, IEA based on TNF (Hsa)
- cxcl8b.1: marker via orthology, IEA based on CXCL8 (Hsa)
- mir146a: marker via orthology, IEA based on MIR146A (Hsa)
- si:ch211-217a12.1: marker via orthology, IEA based on GPT (Hsa)
- il13 (interleukin 13): marker via orthology, IEA based on IL13 (Hsa)
- il21: marker via orthology, IEA based on IL21 (Hsa)
- il12ba: implicated via orthology, IEA based on IL12B (Hsa)
- slc6a4b: implicated via orthology, IEA based on SLC6A4 (Hsa)
- lepr: marker via orthology, IEA based on LEPR (Hsa)
- adipoqb: marker via orthology, IEA based on ADIPOQ (Hsa)
- slc6a4a: implicated via orthology, IEA based on SLC6A4 (Hsa)
- vdrb: implicated via orthology, IEA based on VDR (Hsa)
- il1b: marker via orthology, IEA based on IL1B (Hsa)
- f2 (coagulation factor II, thrombin): marker via orthology, IEA based on F2 (Hsa)
- zgc:158846: marker via orthology, IEA based on KRT8 (Hsa)
- aicda: marker via orthology, IEA based on AICDA (Hsa)
- apoa1b (apolipoprotein A1b): marker via orthology, IEA based on APOA1 (Hsa)
- gpt2: marker via orthology, IEA based on GPT2 (Hsa)
- ggt1a: marker via orthology, IEA based on GGT1 (Hsa)
- zmp:0000001127: marker via orthology, IEA based on IL12A (Hsa) | implicated via orthology, IEA based on IL12A (Hsa)
- mhc2dbb: implicated via orthology, IEA based on HLA-DQB1 (Hsa), HLA-DRB1 (Hsa); IEA based on HLA-DPB1 (Hsa) | marker via orthology, IEA based on HLA-DPB1 (Hsa)
- pparab: marker via orthology, IEA based on PPARA (Hsa), Ppara (Rno)
- ccl35.2: implicated via orthology, IEA based on CCL5 (Hsa)
- ldlrb: implicated via orthology, IEA based on LDLR (Hsa)
- abcb11a: implicated via orthology, IEA based on ABCB11 (Hsa)
- cd209: implicated via orthology, IEA based on CD209 (Hsa)
- mbl2 (mannose binding lectin 2): implicated via orthology, IEA based on MBL2 (Hsa)
- lgals3b: marker via orthology, IEA based on LGALS3 (Hsa)
- mhc2daa (major histocompatibility complex class II DAA gene): implicated via orthology, IEA based on HLA-DQA1 (Hsa) | marker via orthology, IEA based on HLA-DQA1 (Hsa)
- mir122 (microRNA 122): marker via orthology, IEA based on MIR122 (Hsa)
- grap2b (GRB2 related adaptor protein 2b): implicated via orthology, IEA based on GRAP2 (Hsa)
- gstt1b: implicated via orthology, IEA based on GSTT1 (Hsa)
- ifng1r (interferon gamma related): marker via orthology, IEA based on IFNG (Hsa)
- il10: implicated via orthology, IEA based on IL10 (Hsa) | marker via orthology, IEA based on IL10 (Hsa)
- mhc1zda: implicated via orthology, IEA based on HLA-G (Hsa)
- ace: implicated via orthology, IEA based on ACE (Hsa)
- zgc:174904: implicated via orthology, IEA based on CD209 (Hsa); IEA based on CLEC4M (Hsa)
- rnasel3: marker via orthology, IEA based on ANG (Hsa)
- dre-mir-21-1: marker via orthology, IEA based on MIR21 (Hsa)
- vdra: implicated via orthology, IEA based on VDR (Hsa)
- zc3h12ab: marker via orthology, IEA based on ZC3H12A (Hsa)
- stat1a: marker via orthology, IEA based on STAT1 (Hsa)
- smad4b: marker via orthology, IEA based on SMAD4 (Hsa)
- si:dkey-222h21.12: marker via orthology, IEA based on GGT1 (Hsa)
- xrcc1: implicated via orthology, IEA based on XRCC1 (Hsa)
- mpl: marker via orthology, IEA based on MPL (Hsa)
- smad4a: marker via orthology, IEA based on SMAD4 (Hsa)
- cd226: marker via orthology, IEA based on CD226 (Hsa)
- cd28: implicated via orthology, IEA based on CTLA4 (Hsa)
- abca1b: implicated via orthology, IEA based on ABCA1 (Hsa)
- apcs: implicated via orthology, IEA based on CRP (Hsa)
- krt18a.2: marker via orthology, IEA based on KRT18 (Hsa)
- gstm.1: implicated via orthology, IEA based on GSTM1 (Hsa)
- mhc2d8.45b1: implicated via orthology, IEA based on HLA-DQB1 (Hsa), HLA-DRB1 (Hsa); IEA based on HLA-DPB1 (Hsa) | marker via orthology, IEA based on HLA-DPB1 (Hsa)
- prf1.7: marker via orthology, IEA based on PRF1 (Hsa)
- slc11a2: implicated via orthology, IEA based on SLC11A1 (Hsa)
- prf1.9: marker via orthology, IEA based on PRF1 (Hsa)
- cyp27b1: implicated via orthology, IEA based on CYP27B1 (Hsa)
- crp6: implicated via orthology, IEA based on CRP (Hsa)
- gstm.2: implicated via orthology, IEA based on GSTM1 (Hsa)
- mhc2dab: marker via orthology, IEA based on HLA-DPB1 (Hsa) | implicated via orthology, IEA based on HLA-DQB1 (Hsa), HLA-DRB1 (Hsa); IEA based on HLA-DPB1 (Hsa)
- pparaa: marker via orthology, IEA based on PPARA (Hsa), Ppara (Rno)
- il12bb: implicated via orthology, IEA based on IL12B (Hsa)
- nfkbiaa: implicated via orthology, IEA based on NFKBIA (Hsa)
- crp5: implicated via orthology, IEA based on CRP (Hsa)
- lepb: marker via orthology, IEA based on LEP (Hsa)
- mhc1uba: implicated via orthology, IEA based on HLA-G (Hsa)
- stat2: marker via orthology, IEA based on STAT2 (Hsa)
- mycb: marker via orthology, IEA based on MYC (Hsa)
- igf2b: implicated via orthology, IEA based on IGF2 (Hsa)
- mxc: marker via orthology, IEA based on Mx1 (Rno)
- krt18a.1: marker via orthology, IEA based on KRT18 (Hsa)

Disease: hepatitis C
A viral hepatitis that results in inflammation located in liver, has material basis in hepatitis C virus (Hepacivirus hominis), which is transmitted by blood from an infected person enters the body of an uninfected person. The infection has symptom fever, has symptom fatigue, has symptom loss of appetite, has symptom nausea, has symptom vomiting, has symptom abdominal pain, has symptom clay-colored bowel movements, has symptom joint pain, and has symptom jaundice.
Identifier: DOID:1883
Synonyms: hepatitis C infection; hepatitis nonA nonB; NANBH; parenterally transmitted non A, non B hepatitis; parenterally-transmitted viral hepatitis, non-A, non-B; PT-NANBH
Parent terms: is a Human Viral Hepatitis; is a Flaviviridae Infections
